Organism: Mus musculus
Source: miEAA, GO Annotations indirect mature

microRNAs (1):
mmu-miR-190a-5p

microRNA set: random inactivation of X chromosome (GO:0060816)
